Disease: chronic fatigue syndrome
Species: Xenopus laevis
Database: Alliance of Genome Resources disease annotations
Description: A syndrome that involves prolonged and severe tiredness or weariness that is unrelated to exertion, is not relieved by rest and for a minimum of six months and is not directly caused by other conditions.
Identifier: DOID:8544
Synonyms: CFS; chronic fatigue and immune dysfunction syndrome; Chronic Fatigue Disorder; chronic fatigue disorders; Chronic Fatigue Fibromyalgia Syndrome; chronic fatigue-fibromyalgia syndromes
Parent terms: is a muscular disease; is a syndrome; is a neuromuscular disease; is a encephalomyelitis; is a viral infectious disease
Evidence codes: IEA electronic annotation

Associated genes (16):
- cd28.L (CD28 molecule L homeolog): marker via orthology, IEA based on CD28 (Hsa)
- cd28.S (CD28 molecule S homeolog): marker via orthology, IEA based on CD28 (Hsa)
- cxcl9.S (C-X-C motif chemokine ligand 9 S homeolog): marker via orthology, IEA based on CXCL9 (Hsa)
- il16.L (interleukin 16 L homeolog): marker via orthology, IEA based on IL16 (Hsa)
- il16.S (interleukin 16 S homeolog): marker via orthology, IEA based on IL16 (Hsa)
- prf1.L (perforin 1 L homeolog): marker via orthology, IEA based on PRF1 (Hsa)
- ren.S (renin S homeolog): marker via orthology, IEA based on REN (Hsa)
- serpinf1.L (serpin peptidase inhibitor, clade F (alpha-2 antiplasmin, pigment epithelium derived factor), member 1 L homeolog): marker via orthology, IEA based on SERPINF1 (Hsa)
- slc6a4.L (solute carrier family 6 (neurotransmitter transporter), member 4 L homeolog): implicated via orthology, IEA based on SLC6A4 (Hsa) | marker via orthology, IEA based on SLC6A4 (Hsa)
- slc6a4.S (solute carrier family 6 (neurotransmitter transporter), member 4 S homeolog): marker via orthology, IEA based on SLC6A4 (Hsa) | implicated via orthology, IEA based on SLC6A4 (Hsa)
- slc6a4l.L (solute carrier family 6 (neurotransmitter transporter), member 4 like L homeolog): marker via orthology, IEA based on SLC6A4 (Hsa) | implicated via orthology, IEA based on SLC6A4 (Hsa)
- slc6a4l.S (solute carrier family 6 (neurotransmitter transporter), member 4 like S homeolog): marker via orthology, IEA based on SLC6A4 (Hsa) | implicated via orthology, IEA based on SLC6A4 (Hsa)
- trpc6.L (transient receptor potential cation channel, subfamily C, member 6 L homeolog): implicated via orthology, IEA based on TRPC6 (Hsa)
- trpc6.S (transient receptor potential cation channel, subfamily C, member 6 S homeolog): implicated via orthology, IEA based on TRPC6 (Hsa)
- vegfa.L (vascular endothelial growth factor A L homeolog): marker via orthology, IEA based on VEGFA (Hsa)
- vegfa.S (vascular endothelial growth factor A S homeolog): marker via orthology, IEA based on VEGFA (Hsa)
